macroautophagy
Aspergillus nidulans FGSC A4, Gene Ontology annotations

The autophagic process that proceeds via the formation of an autophagosome.

Identifier: GO:0016236
Parent terms: is a autophagy
Child terms with annotated genes: mitophagy (17); pexophagy (9); ribophagy (3); aggrephagy (3); nucleophagy (21); reticulophagy (9); glycophagy (6); lipophagy (1); autophagosome-lysosome fusion (1); autophagosome maturation (5); autophagosome organization (27)
Aspect: biological process
Evidence codes: IBA biological aspect of ancestor; IEA electronic annotation

Genes annotated directly (2):
- ANIA_05579 (membrane morphogenesis protein VPS13): involved in, IBA; IEA
- ANIA_01973 (v-SNARE protein VTI1): involved in, IBA; IEA

Genes annotated directly: involved in, IEA (8):
- ANIA_00576 (ubiquitin-binding serine/threonine protein kinase VPS15)
- ANIA_03061 (AAA family ATPase VPS4)
- ANIA_05912 (Arf family GTPase ARL1)
- ANIA_08874 (dynamin-related GTPase DNM1)
- ANIA_09086 (TRAPP complex core subunit BET3)
- atg1 (serine/threonine protein kinase ATG1)
- atg4
- vac8 (protein anchor VAC8)

Genes annotated directly: involved in, IBA (6):
ANIA_04876, ANIA_06890, ANIA_07704, ANIA_07771, ANIA_10190, ANIA_10407

Further genes annotated to more specific terms (43):
ANIA_02273, atg9, ANIA_06073, hulA, ANIA_03424, ANIA_10213, ANIA_05463, ANIA_04281, ANIA_04779, atg7, atg15, ANIA_04832, ANIA_09063, atg8, atg12, snx4, atg17, ANIA_02278, ANIA_01133, ANIA_00861, ANIA_04406, atg5, atg13, ANIA_00405, ANIA_08488,
ANIA_09448, phb1, ANIA_02280, ANIA_03451, atg3, ANIA_04045, ANIA_03807, cdc48, ANIA_10849, ANIA_10728, atg18, snf7, ANIA_07602, hsv2, atg11, atg16, atg2, ANIA_04709
